clathrin coat of coated pit
Homo sapiens, Harmonizome dataset COMPARTMENTS Curated Protein Localization Evidence Scores

The coat found on coated pits and the coated vesicles derived from coated pits; comprises clathrin and the AP-2 adaptor complex. (Gene Ontology, GO_0030132)

Set type: cellular component
Association: protein-cellular component associations by integrating evidence from manual literature curation
Measurement: association by literature curation

Genes (10):
- AP2A1 (adaptor related protein complex 2 subunit alpha 1)
- AP2S1 (adaptor related protein complex 2 subunit sigma 1)
- SGIP1 (SH3GL interacting endocytic adaptor 1)
- DAB2 (DAB adaptor protein 2)
- CLTC (clathrin heavy chain)
- CLTA (clathrin light chain A)
- EPS15 (epidermal growth factor receptor pathway substrate 15)
- CLTCL1 (clathrin heavy chain like 1)
- EPS15L1 (epidermal growth factor receptor pathway substrate 15 like 1)
- CLTB (clathrin light chain B)
